Organism: Xenopus tropicalis
Source: Alliance of Genome Resources disease annotations
Evidence codes: IEA electronic annotation

Associated genes (1):
- fbxo7 (F-box protein 7): implicated via orthology, IEA based on FBXO7 (Hsa)

Disease: Parkinson's disease 15
An early-onset Parkinson's disease that has material basis in mutation in the FBXO7 gene on chromosome 22q12.3.
Identifier: DOID:0060372
Synonyms: autosomal recessive early-onset Parkinson's disease 15; autosomal recessive early-onset Parkinson disease 15; pallido-pyramidal disease; pallido-pyramidal syndrome; pallidopyramidal syndrome; PARK15
Parent terms: is a autosomal recessive disease; is a early-onset Parkinson's disease; is a syndrome; is a blepharospasm
